Organism: Homo sapiens
Source: DGIdb

Targets (4):
- EPCAM (epithelial cell adhesion molecule): modulator; ChEMBL, TALC, TdgClinicalTrial
- CD3D (CD3 delta subunit of T-cell receptor complex): modulator; ChEMBL, TdgClinicalTrial
- CD3G (CD3 gamma subunit of T-cell receptor complex): modulator; ChEMBL, TdgClinicalTrial
- CD3E (CD3 epsilon subunit of T-cell receptor complex): modulator; ChEMBL, TdgClinicalTrial

Compound: SOLITOMAB
